# abnormal zygomatic bone morphology

Organism: Mus musculus (genes given as human orthologs)
Source: Harmonizome dataset MPO Gene-Phenotype Associations
Set type: phenotype
Association: gene-phenotype associations from phenotyping studies of knockout mice
Measurement: association by various assays depending on phenotype

any structural anomaly of the quadrilateral bone that forms the prominence of the cheek (Mammalian Phenotype Ontology, MP_0005270)

Genes (21):
TFAP2A, ZIC3, FOXI3, PRRX1, ALX1, GJA1, ZMPSTE24, EDNRA, DLX5, EYA1, IDUA, HRAS, DLX2, FGFR3, POU3F3, CHUK, RSPO2, SIX1, DLX6, PDGFRA, KAT14

Link: http://www.informatics.jax.org/searches/Phat.cgi?id=MP:0005270
